# ciliary transition zone

Organism: Xenopus laevis
Source: Gene Ontology annotations
Aspect: cellular component
Evidence codes: IEA electronic annotation; ISS sequence or structural similarity

A region of the cilium between the basal body and proximal segment that is characterized by Y-shaped assemblages that connect axonemal microtubules to the ciliary membrane. The ciliary transition zone appears to function as a gate that controls ciliary membrane composition and separates the cytosol from the ciliary plasm.

Genes annotated directly (1):
- cfap410.S (cilia and flagella associated protein 410 S homeolog): located in, IEA

Genes annotated directly: located in, ISS (5):
- b9d1.L (B9 protein domain 1 L homeolog)
- cibar1.L (CBY1 interacting BAR domain containing 1 L homeolog)
- macir.L (macrophage immunometabolism regulator L homeolog)
- tmem237.L (transmembrane protein 237 L homeolog)
- unc119b.S (unc-119 lipid binding chaperone B S homeolog)

Further genes annotated to more specific terms (5):
topors.L, b9d2.L, tmem67.S, arl3.S, topors.S

Identifier: GO:0035869
Synonyms: cilial transition zone; cilium transition zone
Parent terms: is a cellular anatomical structure; part of cilium
Child terms with annotated genes: photoreceptor connecting cilium (3); MKS complex (3)
